Organism: Homo sapiens
Source: Gene Ontology annotations
Aspect: biological process
Evidence codes: IDA direct assay; IEA electronic annotation; IGI genetic interaction; IMP mutant phenotype

Genes annotated directly (5):
- STK26 (serine/threonine kinase 26): involved in, IDA (occurs in intestinal epithelial cell) PMID:22797597
- RAP2A (RAP2A, member of RAS oncogene family): involved in, IMP (occurs in intestinal epithelial cell) PMID:22797597
- TNIK (TRAF2 and NCK interacting kinase): involved in, IMP (occurs in intestinal epithelial cell) PMID:22797597
- RAPGEF2 (Rap guanine nucleotide exchange factor 2): involved in, IGI with RAPGEF6 (occurs in intestinal epithelial cell) PMID:22797597; IEA
- RAPGEF6 (Rap guanine nucleotide exchange factor 6): involved in, IGI with RAPGEF2 (occurs in intestinal epithelial cell) PMID:22797597; IEA

GO term: positive regulation of microvillus assembly
Any process that activates or increases the frequency, rate or extent of microvillus assembly.
Identifier: GO:1903698
Synonyms: up regulation of microvillus assembly; up-regulation of microvillus assembly; upregulation of microvillus assembly
Parent terms: is a regulation of microvillus assembly; is a positive regulation of plasma membrane bounded cell projection assembly
Regulates: positively regulates microvillus assembly
